Organism: Homo sapiens
Source: DisGeNET, all sources
Class: Disease or Syndrome

Score below 0.1, mostly text-mined (50):
- RUNX3 (RUNX family transcription factor 3)
- TGFA (transforming growth factor alpha)
- TP53 (tumor protein p53)
- FAS (Fas cell surface death receptor)
- TNFRSF8 (TNF receptor superfamily member 8)
- CD44 (CD44 molecule (IN blood group))
- CDH1 (cadherin 1)
- CDKN2A (cyclin dependent kinase inhibitor 2A)
- CEACAM5 (CEA cell adhesion molecule 5)
- CPA1 (carboxypeptidase A1)
- CTNNB1 (catenin beta 1)
- CX3CR1 (C-X3-C motif chemokine receptor 1)
- EGF (epidermal growth factor)
- EGFR (epidermal growth factor receptor)
- ERBB2 (erb-b2 receptor tyrosine kinase 2)
- FOXC2 (forkhead box C2)
- GAST (gastrin)
- GSTP1 (glutathione S-transferase pi 1)
- HDAC1 (histone deacetylase 1)
- IGF2R (insulin like growth factor 2 receptor)
- KRT81 (keratin 81)
- LOX (lysyl oxidase)
- MDM4 (MDM4 regulator of p53)
- ABCC1 (ATP binding cassette subfamily C member 1 (ABCC1 blood group))
- MSH3 (mutS homolog 3)
- PTGS2 (prostaglandin-endoperoxide synthase 2)
- RARRES1 (retinoic acid receptor responder 1)
- S100A1 (S100 calcium binding protein A1)
- S100B (S100 calcium binding protein B)
- SHMT2 (serine hydroxymethyltransferase 2)
- SOX3 (SRY-box transcription factor 3)
- TERF1 (telomeric repeat binding factor 1)
- TERF2 (telomeric repeat binding factor 2)
- TGFB1 (transforming growth factor beta 1)
- VIP (vasoactive intestinal peptide)
- XRCC5 (X-ray repair cross complementing 5)
- CYP4F2 (cytochrome P450 family 4 subfamily F member 2)
- GPRC5A (G protein-coupled receptor class C group 5 member A)
- RGN (regucalcin)
- TBPL1 (TATA-box binding protein like 1)
- PDPN (podoplanin)
- IL22 (interleukin 22)
- MED15 (mediator complex subunit 15)
- SLCO6A1 (solute carrier organic anion transporter family member 6A1)
- GSTK1 (glutathione S-transferase kappa 1)
- MIR195 (microRNA 195)
- MIR342 (microRNA 342)
- MIR367 (microRNA 367)
- MIR511 (microRNA 511)
- H3P10 (H3 histone pseudogene 10)

Disease: Non-Neoplastic Disorder
UMLS: C1709246
